microRNA set: Chromosome UScaf2837
Species: Sus scrofa
Database: miEAA, miRBase Chromosomes mature

microRNAs (1):
ssc-miR-652
